Organism: Homo sapiens
Source: Harmonizome dataset HMDB Metabolites of Enzymes
Set type: metabolite
Association: protein-metabolite associations by manual literature curation
Measurement: association by literature curation

Genes (34):
APOB CD36 LIPG PNPLA4 PNLIP SLC27A1 PNLIPRP1 MTTP LIPF MOGAT1 DGAT2 APOC3 CETP LIPA APOE LIPC MOGAT3 CEL APOA4 CPT1A APOA1 DGAT1 CES1 LPL MGLL
PLB1 CPT1B LIPE APOA5 P4HB CPT2 PNPLA3 PNLIPRP2 MOGAT2

Set: TG(20:5(5Z,8Z,11Z,14Z,17Z)/18:3(6Z,9Z,12Z)/22:6(4Z,7Z,10Z,13Z,16Z,19Z))
Link: http://www.hmdb.ca/metabolites/HMDB55751
